Organism: Homo sapiens
Source: miEAA, miRWalk GO mature

microRNAs (25):
hsa-let-7e-5p hsa-miR-1-3p hsa-miR-10a-5p hsa-miR-125a-5p hsa-miR-128-3p hsa-miR-15a-5p hsa-miR-16-5p hsa-miR-17-5p hsa-miR-183-5p hsa-miR-185-5p hsa-miR-193b-3p hsa-miR-19a-3p hsa-miR-203a-3p hsa-miR-204-5p hsa-miR-21-5p hsa-miR-24-3p hsa-miR-320a-3p hsa-miR-331-3p hsa-miR-335-5p hsa-miR-423-5p hsa-miR-484 hsa-miR-7-5p hsa-miR-744-5p hsa-miR-877-5p hsa-miR-92a-3p

microRNA set: GO0043122 regulation of i kappab kinase nf kappab cascade
